positive regulation of amino acid metabolic process
Homo sapiens, Gene Ontology annotations

Any process that activates or increases the frequency, rate or extent of the chemical reactions and pathways involving amino acid.

Identifier: GO:0045764
Synonyms: positive regulation of amino acid metabolism; positive regulation of cellular amino acid metabolic process; up regulation of amino acid metabolic process; up-regulation of amino acid metabolic process; upregulation of amino acid metabolic process
Parent terms: is a regulation of amino acid metabolic process; is a positive regulation of metabolic process
Regulates: positively regulates amino acid metabolic process
Child terms with annotated genes: positive regulation of ornithine catabolic process (1); positive regulation of ammonia assimilation cycle (1)
Aspect: biological process
Evidence codes: IEA electronic annotation

Genes annotated directly (1):
- PPM1K (protein phosphatase, Mg2+/Mn2+ dependent 1K): involved in, IEA

Further genes annotated to more specific terms (2):
HNF4A, NR1H4
